adenine salvage
Drosophila melanogaster, Gene Ontology annotations

Any process that generates adenine, 6-aminopurine, from derivatives of it without de novo synthesis.

Identifier: GO:0006168
Synonyms: adenine salvage pathway
Parent terms: is a purine nucleobase salvage; is a adenine biosynthetic process
Aspect: biological process
Evidence codes: IBA biological aspect of ancestor; IEA electronic annotation

Genes annotated directly (1):
- Aprt (Adenine phosphoribosyltransferase): involved in, IEA; IBA
